Organism: Homo sapiens
Source: ChEA3 tissue library, breast
Content: genes co-expressed with the factor in samples of this tissue

Co-expressed genes (300):
PRDM10, HPS3, SOX3, RPN1, ZBTB6, RABGEF1, AKAP10, DCAF17, CHCHD4P5, ZSWIM3, GLRA4, ZNRF4, MAFA, KRTAP10-12, AC114783.1, RPL6P2, RPL12P45, UBE4A, SYF2P1, IFNA5, RPL12P40, FTLP16, RP11-347H15.6, RP11-113D6.3, FKBP4P8,
TOMM22P3, PRSS3P5, OR10B1P, CTBP2P3, CCDC63, PITX3, RP11-788A1.1, AC016696.1, WBP1LP11, RP11-12D5.3, ZBTB33, RPL30P6, RP11-457P14.6, RP11-158C21.2, KRTAP9-12P, HTR1A, TSEN15P3, AL356806.3, H1-7, CLIC4P3, IGHV3-54, SDHCP1, RP1-144C9.2, JPH3, RPL23AP3,
KRTAP12-4, RP4-620E11.5, LARP4, SOX21, RP11-758I14.2, CNN2P1, SLC6A18, OR7E97P, NAP1L4P2, AC006326.3, RP5-1014O16.1, RP11-643N23.2, ZACNP1, RAB6B, MYO1H, RP11-328P23.2, RP11-136I13.1, SLC66A2P1, REM2, OR5F2P, PSMA3P1, RP11-350E12.5, KCNV2, TRGV5P, KRT18P14,
RP11-139E19.2, RPL36AP33, MIER3, RP11-320P11.1, RP6-29D12.2, PPY, OR2J3, SLC22A11, RPL12P18, KRT3, IDE, CD300C, OR7A10, RPSAP65, OR6C75, PPP6R3, TEX44, HMGN2P21, CFL1P8, GPHB5, TRBV29OR9-2, SLC5A11, GSTM2P1, OR8R1P, PRKAR1A,
OR13J1, RPL23AP83, IL27, OR51A5P, C3orf38, OR10H5, DEFT1P, GEMIN8P3, TRBV7-2, RP11-832N8.1, PRM2, CYCSP44, TRBV20OR9-2, ACTL7A, LRRC37A16P, MTND4P8, LETM1P2, FKBP4P7, RPL17P35, OR8D2, GS1-388B5.3, AC005255.6, KRT35, QRFP, RP11-368M16.6,
LRRC3C, CTD-2195M18.2, TSEN2P1, RP11-216M21.8, OR5M3, STAG1, GK2, CDH16, ERVW-2, TMEM59L, CYCSP40, RP11-566K19.8, OR7H1P, OR2AG2, RP11-629P16.1, TRIQK, ASIP, ATP6V1E1P1, PAICSP2, RP1-95L4.4, ABCC6P2, RPS17P8, GPC5, SLC29A4P1, MTATP6P14,
RPL12P11, STAM2, LYSMD3, SOCS4, CPNE3, RC3H2, RUNDC3B, PARG, CTD-2571E19.3, UBR3, RP11-374M1.10, FAM25BP, MYBPC3, PDIK1L, PRM3, RP11-160N1.8, SPATA31F3, RBAK, PHOX2A, RP11-388E23.3, SCYL2, CDV3P1, RP11-415K20.1, SLC25A5P9, MAGEE2,
OR6L1P, C11orf87, RP11-336N8.2, RP4-673D20.3, TRAPPC6B, RP11-77O7.1, ZNF510, TBK1, RP11-767C4.1, RP11-535I24.2, CAND1, LCN8, C20orf202, CNIH2, MBL3P, SCAMP1, OR7E19P, VIRMA, AC012354.8, SUPT20HL1, RPL12P43, LMBR1, ASB7, SLC25A47P1, ERI2,
KIF4B, DPF1, SPOPL, RP4-593M8.1, TNP2, TADA1, RP1-319M7.2, MAPKAPK5P1, ZNF572, DGKE, TRBV10-3, TOP2B, TMEM38A, OR14K1, RP11-340I6.5, FTLP4, RP11-814E24.3, MED13, AP1G1, TARS2P1, OR9Q2, RP11-568K15.2, ZBTB26, SLC9A2, MAP4K3,
SUCO, SLC39A9, SCRT1, CTD-2021A8.2, GSKIP, SAGE3P, KIR2DS4, GAST, OR8A1, HECTD1, SIGLEC20P, DICER1, RPL23AP72, DDX6, OPA1, CHD8, ZBTB1, ZDHHC20, EGLN1P1, TAF9B, SLC10A7, TEX13D, RPL23AP12, RP11-364M6.1, MAP10,
GNA13, SLX9P3, FBP2, SNX13, DNAJC13, CTD-2026D23.1, EXOC6, FCHSD2, CHCT1, RP11-203F10.1, PRELID3B, ATPSCKMT, TNFRSF8, DKKL1P1, RP11-146D12.5, NBN, GPR148, ZNF816, ABRAXAS2, OTUD6B, SCAF8, RBM27, GDI2, ANKRD18EP, SMG8,
CDRT15, TMEM184C, DCP2, RPL35AP35, FAM199X, USP17L5, ERCC6L2, WAPL, COPB2, RP11-639F1.3, ATF1, MOB1A, LRBA, RP11-740N7.4, DMXL1, RP3-382I10.7, ZNF12, KDM5B, FUBP3, RP11-561N12.5, ZNF322, SLC35F5, ANKIB1, RNF6, CYP11B2

Transcription factor: ZNF41 (zinc finger protein 41)
